Organism: Danio rerio
Source: Gene Ontology annotations
Aspect: molecular function
Evidence codes: IBA biological aspect of ancestor; IEA electronic annotation

Genes annotated directly (4):
- pks1 (polyketide synthase 1): enables, IEA
- fasn (fatty acid synthase): enables, IEA
- fasn2 (fatty acid synthase 2): enables, IEA
- mcat (malonyl CoA:ACP acyltransferase (mitochondrial)): enables, IEA; IBA

GO term: [acyl-carrier-protein] S-malonyltransferase activity
Catalysis of the reaction: malonyl-CoA + [acyl-carrier protein] = CoA + malonyl-[acyl-carrier protein].
Identifier: GO:0004314
Synonyms: [acyl-carrier protein] S-malonyltransferase activity; ACP S-malonyltransferase activity
Parent terms: is a S-malonyltransferase activity
